Organism: Homo sapiens
Source: Gene Ontology annotations
Aspect: biological process
Evidence codes: IBA biological aspect of ancestor; IDA direct assay; ISS sequence or structural similarity

Genes annotated directly (3):
- ADA (adenosine deaminase): acts upstream of or within, IDA PMID:8894685 | involved in, ISS; IBA
- ADA2 (adenosine deaminase 2): involved in, IBA
- MAPDA (N6-Methyl-AMP deaminase): involved in, IBA

GO term: inosine biosynthetic process
The chemical reactions and pathways resulting in the formation of inosine, hypoxanthine riboside, a nucleoside found free but not in combination in nucleic acids except in the anticodons of some tRNAs.
Identifier: GO:0046103
Synonyms: inosine anabolism; inosine biosynthesis; inosine formation; inosine synthesis
Parent terms: is a inosine metabolic process; is a purine ribonucleoside biosynthetic process
